otic placode development
Homo sapiens, Gene Ontology annotations

The process whose specific outcome is the progression of an otic placode over time, from its formation to the mature structure.

Identifier: GO:1905040
Synonyms: placoda otica development
Parent terms: is a ectodermal placode development
Aspect: biological process
Evidence codes: IEA electronic annotation; ISS sequence or structural similarity

Genes annotated directly (2):
- FOXI3 (forkhead box I3): involved in, ISS
- NRP1 (neuropilin 1): involved in, IEA
